lipopolysaccharide floppase activity
Escherichia coli K-12, Gene Ontology annotations

Enables the transfer of a lipopolysaccharide from the cytosolic to the exoplasmic leaflet of a membrane, using energy from the hydrolysis of ATP.

Identifier: GO:0015437
Synonyms: ATP-dependent intramembrane lipopolysaccharide transporter activity; lipopolysaccharide floppase activity (cytosolic to exoplasmic leaflet); lipopolysaccharide-transporting ATPase activity; LPS-transporting ATPase activity
Parent terms: is a floppase activity
Aspect: molecular function
Evidence codes: IDA direct assay

Genes annotated directly (1):
- msbA (ATP-binding lipopolysaccharide transport protein): enables, IDA PMID:12119303; IDA PMID:20412049

Complexes and other annotated entities (2):
- lptBFG LPS ABC transporter complex: enables, IDA PMID:19500581
- MsbA transporter complex: enables, IDA PMID:27499013
